Organism: Homo sapiens
Source: Probes & Drugs

Targets (37):
- ABCB11 (ATP binding cassette subfamily B member 11): biochemical pActivity 5.4; cellular pActivity 5.42
- ABCC4 (ATP binding cassette subfamily C member 4 (PEL blood group)): cellular pActivity 4.68
- ACSL4 (acyl-CoA synthetase long chain family member 4): inhibitor
- ADRA1A (adrenoceptor alpha 1A): cellular pActivity 4.96
- ADRA2A (adrenoceptor alpha 2A): cellular pActivity 5.07
- AGTR1 (angiotensin II receptor type 1): biochemical pActivity 4.75
- CA2 (carbonic anhydrase 2): cellular pActivity 5.39
- CHRM2 (cholinergic receptor muscarinic 2): cellular pActivity 4.66
- CISD1 (CDGSH iron sulfur domain 1): biochemical pActivity 6.82
- CISD2 (CDGSH iron sulfur domain 2): biochemical pActivity 5.64
- CNR1 (cannabinoid receptor 1): biochemical pActivity 4.8
- CYP3A4 (cytochrome P450 family 3 subfamily A member 4): biochemical pActivity 5.1
- FFAR1 (free fatty acid receptor 1): agonist; biochemical pActivity 5.6
- HPGD (15-hydroxyprostaglandin dehydrogenase): biochemical pActivity 4.55
- HSD17B10 (hydroxysteroid 17-beta dehydrogenase 10): biochemical pActivity 4.5
- HTR2A (5-hydroxytryptamine receptor 2A): cellular pActivity 4.55
- HTR2B (5-hydroxytryptamine receptor 2B): cellular pActivity 4.85
- KCNH2 (potassium voltage-gated channel subfamily H member 2): biochemical pActivity 4.89; cellular pActivity 4.53
- KDM4E (lysine demethylase 4E): biochemical pActivity 4.55
- LMNA (lamin A/C): biochemical pActivity 8.66
- MAOA (monoamine oxidase A): biochemical pActivity 4.83
- MAOB (monoamine oxidase B): biochemical pActivity 6.08
- MC3R (melanocortin 3 receptor): biochemical pActivity 4.68
- MC4R (melanocortin 4 receptor): biochemical pActivity 4.62
- NCOA2 (nuclear receptor coactivator 2): biochemical pActivity 6.9
- NR1I2 (nuclear receptor subfamily 1 group I member 2): biochemical pActivity 4.8
- NR1I3 (nuclear receptor subfamily 1 group I member 3): biochemical pActivity 4.75
- PDE4D (phosphodiesterase 4D): biochemical pActivity 4.54
- PPARA (peroxisome proliferator activated receptor alpha): biochemical pActivity 5.42; cellular pActivity 5.46
- PPARD (peroxisome proliferator activated receptor delta): biochemical pActivity 5.36; cellular pActivity 5.05
- PPARG (peroxisome proliferator activated receptor gamma): agonist; biochemical pActivity 7.4; cellular pActivity 7.06; drug target
- RARG (retinoic acid receptor gamma): biochemical pActivity 5.0
- RXRA (retinoid X receptor alpha): inhibitor; biochemical pActivity 4.82
- SLC10A1 (solute carrier family 10 member 1): cellular pActivity 5.29
- TBXAS1 (thromboxane A synthase 1): cellular pActivity 5.45
- TRPC5 (transient receptor potential cation channel subfamily C member 5): activator; biochemical pActivity 4.51
- TRPM3 (transient receptor potential cation channel subfamily M member 3): blocker

Compound: ROSIGLITAZONE
